enriched for ubiquitination (M138)
Homo sapiens, Blood transcription modules (Li and others, 2014)

Genes (11):
UBE2Q2 PIK3C2A NRAS PHTF2 SRP9 USP1 RPS6KB1 RNF6 MBNL2 ZBTB41 UBR1
